Organism: Caenorhabditis elegans
Source: Gene Ontology annotations
Aspect: molecular function
Evidence codes: IBA biological aspect of ancestor

Genes annotated directly (1):
- R102.4: enables, IBA

GO term: L-allo-threonine aldolase activity
Catalysis of the reaction: L-allo-threonine = glycine + acetaldehyde.
Identifier: GO:0008732
Synonyms: L-allo-threonine acetaldehyde-lyase activity
Parent terms: is a threonine aldolase activity
